RAX2 (retina and anterior neural fold homeobox 2)
Homo sapiens, ChEA3 tissue library, breast

Content: genes co-expressed with the factor in samples of this tissue

Co-expressed genes (300):
WASHC2EP RPS10P20 YBX1P3 IL21R CTD-2501B8.1 ADH7 RPS26P34 FAR2P3 RP11-403N16.5 HMGB1P25 ZNF92P2 TRIM51G CCDC136 FNDC8 RP11-324J13.3 RP11-288G3.3 TRGC2 RP11-474L11.5 GTF2F2P2 AC003045.1 TRIM51DP CTC-340A15.1 KLF2P4 AC009065.1 RP11-149F8.3
RPS15AP32 COX6B1P5 RP11-25H11.1 RP11-52B19.10 KIAA0513 NDUFB4P2 GRAMD4P7 MRPL53P1 HOATZ ELL HLA-DRB7 RP11-119H12.3 ATP7A NOTCH2P1 BCRP7 RP11-296P7.4 TMBIM7P HNRNPCL1 NLRP11 AC007279.2 SERPINI2 BCL2 IFT56 ATP5MGP2 RP11-296E7.1
SSX13P IGLVVI-22-1 LA16C-431H6.6 RP1-59B16.1 RPL23AP35 BRAF RPS4XP9 NXNL2 DNAJC5B OR6K1P RP11-264F23.1 ST6GAL2 RPS26P47 MKRN3 RPS24P6 SIGLEC10 AGGF1P3 LGI1 AC007969.5 TTLL13 RP3-417G15.1 SRP54-AS1 NPIPB8 YBX1P1 RP11-849F2.10
HNRNPCP8 FASLG ZSCAN16 RP3-393P12.1 HNRNPA3P2 LGALS9DP C10orf143 CTD-3233P19.8 AL049794.1 NMRK1 RPS15P5 SAMD3 CXorf38 SMIM11B ZFP82 ARHGAP10 UBE2V1P1 YBX1P6 RP11-10F11.2 RP11-561N12.2 CTD-2561J22.2 FTLP2 YBX1P10 MYL12AP1 GAPDHP20
PPEF1 BRAFP1 ZNF442 AC009362.2 IGHV1OR15-3 GAPDHP39 RNF10 FAM197Y9 AC010886.2 HLA-DPB1 RP11-262D11.2 RP5-827C21.1 CHRNG MYL12BP3 PRDM5 RP11-209M4.1 HLA-DPB2 GABRA4 GOLGA2P11 EIF3EP2 RPS10P5 SPMAP2L WBP2NL RP11-65N13.6 RP11-330L19.1
TIAM2 PUS1 CTD-2313J17.3 PAF1 TRGV5 CEMIP2 SGSM1 GS1-124K5.10 NUTM2G RP11-307L3.2 SLC6A16 AC110926.4 EPHA8 NLE1 RP11-271C24.3 ESS2 RP11-168J18.6 DNM1P46 MRPL27 DGKB SPATA6 LRRC10 RAMACL PPP1R1C RSL24D1P1
RP11-409K15.1 DAOA COQ10A RP11-389O22.5 RBMXP4 ZNF492 ASB18 XAGE5 ZNF728 ZNF394 RP11-548H18.2 SSX3 ISG20L2 POU4F2 PNLIPRP1 CTC-281F24.3 ELP4 SGCA TRAV6 RP11-383G10.3 SLC24A4 RPS4XP7 ZNF519P3 RRP12 RP11-401N16.2
RPL23AP66 SSX2B ZNF746 MTCO1P28 NR2E1 ZNF669 ZNF849P TPT1P9 PPP4R3B IGHVII-23-1 POLR2MP1 DHODH RP11-483G21.3 NAA30 TRIM51 SLC17A4 IGLON5 VENTXP4 KIAA0408 FKBP6 RP3-509L4.3 SMCO4 SPATA2P1 C10orf67 AUH
ILKAP RP11-401E5.2 RP3-375P9.2 GUSBP3 PTMAP8 RP11-760D2.13 MAS1 RPL31P52 AC010733.5 LPO TERB2 CTD-2285G11.1 RGPD3 INSRR GGA3 MYL10 RP5-1041C10.3 YBX1P2 CTSE DACT3 WSCD1 HNRNPA1L2 KCNK10 SFT2D3 IFT38
LPCAT4 CRLS1 RP1-217P22.2 HNRNPA1P21 BTLA ACYP2 PDE12 ADAT2 NSUN4 TNIK KBTBD2 TATDN3 HLA-J RPS10P14 SF3A3P1 BCRP4 NSL1 ODAD4 PLEKHG7 RP6-159A1.2 MYL12BP1 HLA-A GABRA1 DUTP6 RP11-99A14.1
AP4S1 HNRNPA1P6 ZNF567 FAM78B RP1-296G17.3 AL138479.3 TNFSF12 SLC25A34 SSX2 FABP2 RP11-266L9.1 MMS22L DCAKD ZNF101P2 PUS10 AC060834.2 ZNF875 LRRC77P EPHX3 NANOGNB CCNB3P1 RP11-619A10.1 RP11-693N9.2 HNRNPCP4 CTD-3105H18.18
RPLP0P2 ANKUB1 IL12RB1 CA6 RP13-130D24.1 SLC13A1 GRIK2 CHRNA7 ZNF843 TRMT10B CFAP97D1 CD40LG NBPF17P CTD-2643K12.1 C10orf71 RUNDC3B CRYBB2P1 CDH8 TMEM266 KCNA7 RP11-339B9.1 SMG1P6 FAM27E2 YBX1P5 BNIP3P37
